episodic ataxia type 9
Rattus norvegicus, Alliance of Genome Resources disease annotations

An episodic ataxia that is characterized by onset of ataxic episodes in the first years of life that has material basis in heterozygous mutation in the SCN2A gene on chromosome 2q23.

Identifier: DOID:0060965
Synonyms: EA9
Parent terms: is a autosomal dominant disease; is a episodic ataxia
Evidence codes: IEA electronic annotation

Associated genes (1):
- Scn2a (sodium voltage-gated channel alpha subunit 2): implicated via orthology, IEA based on SCN2A (Hsa)
